# T cell, Thymus

Organism: Homo sapiens
Source: CellMarker 2.0
Tissue: Thymus
Condition: normal

Marker genes (13):
- CD1A (CD1a molecule): experiment (PMID 33420705)
- DPP4 (dipeptidyl peptidase 4): reported as CD26; experiment (PMID 33893173)
- CD7 (CD7 molecule): experiment (PMID 34331993)
- KLRB1 (killer cell lectin like receptor B1): reported as CD161; experiment (PMID 33893173)
- THY1 (Thy-1 cell surface antigen): experiment (PMID 1884396)
- CD8A (CD8 subunit alpha): reported as CD8; experiment (PMID 1884396, 34331993, 35422106)
- CCR6 (C-C motif chemokine receptor 6): experiment (PMID 33893173)
- RAG1 (recombination activating 1): experiment (PMID 34331993)
- CD3ε: experiment (PMID 33420705)
- CD5 (CD5 molecule): experiment (PMID 1884396, 34331993)
- CD4 (CD4 molecule): experiment (PMID 1884396, 34331993, 35422106)
- RAG2 (recombination activating 2): experiment (PMID 34331993)
- CD3: experiment (PMID 1884396, 34331993, 35422106)

Cell Ontology: CL:0000084
Papers: Production of a monoclonal antibody strongly reacting with immature thymic T lymphocytes and its immunohistological application. Cellular immunology 1991 (PMID 1884396) | T cell-depleted cultured pediatric thymus tissue as a model for some aspects of human age-related thymus involution. GeroScience 2021 (PMID 33420705) | A fetal wave of human type 3 effector γδ cell with restricted TCR diversity persists into adulthood. Science immunology 2021 (PMID 33893173) | Generation of functional human thymic cell from induced pluripotent stem cell. The Journal of allergy and clinical immunology 2021 (PMID 34331993) | Membrane marker selection for segmenting single cell spatial proteomics data. Nature communications 2022 (PMID 35422106)
